Organism: Homo sapiens
Source: Enrichr library Rare Diseases GeneRIF ARCHS4 Predictions
Set type: genes associated with a disease
Resource: https://www.ncbi.nlm.nih.gov/gene/about-generif

Genes (200):
ABCG2, ACE, ACE2, ACSL5, ADAMDEC1, ADGRG7, AKR7A3, ALDOB, ALPI, AMN, ANKRD9, ANO9, ANPEP, AOC1, APOA4, APOBEC1, ARHGEF16, ATP1A1, B3GALT5, BAIAP2L2, BTNL3, BTNL8, C11orf86, C17orf78, C1orf115,
CAPN5, CCL15-CCL14, CCL25, CDC42EP5, CDH17, CDHR2, CDHR5, CDX1, CDX2, CES2, CHP2, CLCA1, CLDN15, CLDN7, CLRN3, CPO, CREB3L3, CUBN, CYP2C18, CYP2J2, CYP4F12, CYP4F2, DEFA5, DEFA6, DGAT1,
DHRS11, DMBT1, DPEP1, DPP4, ENPEP, ENTPD8, EPCAM, EPS8L2, EPS8L3, ERICH4, ESRRA, FABP2, FABP6, FAM3B, FCGBP, FUT3, GBA3, GNA11, GPA33, GUCA2A, GUCA2B, GUCY2C, HEPH, HHLA2, HKDC1,
HNF4G, HSD11B2, IL22RA1, INAVA, ISX, ITLN2, KCNJ13, KCNK5, KHK, KIAA2013, KLF5, KRT20, LASP1, LGALS4, LIMA1, LRP5, LRRC66, MALL, MALRD1, MAOA, MEP1A, MEP1B, MGAM, MGAM2, MGAT4B,
MICALL2, MISP, MOGAT2, MOGS, MS4A10, MTMR11, MTTP, MUC13, MUC17, MUC3A, MYH14, MYO1A, MYO1D, MYO5B, MYO7B, NAALADL1, NAT2, NBL1, NHERF4, NHSL3, NLRP6, NR1H4, NR1I2, NUCB1, OAT,
OLFM4, OTC, PBLD, PCK1, PCK2, PHGR1, PLA2G2A, PLB1, PLCB3, PLEKHG6, PLS1, POF1B, PPP1R14D, PRAP1, PRR15, PRR15L, PRSS8, PTPRH, RBP2, REG3A, REG4, RETNLB, SDCBP2, SDF4, SELENOP,
SI, SLC10A2, SLC13A1, SLC13A2, SLC15A1, SLC1A1, SLC23A1, SLC27A4, SLC34A3, SLC39A5, SLC3A1, SLC46A3, SLC51B, SLC5A1, SLC5A11, SLC5A12, SLC5A9, SLC6A19, SLC6A8, SLC7A1, SLC7A9, SLC9A3, SOWAHA, SPINK4, SPINT1,
ST14, SULT1A2, TBX10, TFF3, TKFC, TM4SF20, TM6SF2, TMEM252, TMEM253, TMEM54, TMEM82, TMIGD1, TRAF7, TRIM15, TSPAN8, TUBAL3, UGT1A5, UGT2A3, UNC5CL, USH1C, VIL1, VILL, XPNPEP2, YBX2, ZG16

Gene set: Hartnup disease
